Organism: Mus musculus
Source: Alliance of Genome Resources disease annotations
Evidence codes: IEA electronic annotation

Associated genes (1):
- B4galt7 (beta-1,4-galactosyltransferase 7): implicated via orthology, IEA based on B4GALT7 (Hsa)

Disease: Ehlers-Danlos syndrome spondylodysplastic type 1
An Ehlers-Danlos syndrome that is characterized by short stature, developmental anomalies of the forearm bones and elbow, and bowing of extremities, in addition to the classic stigmata of Ehlers-Danlos syndrome, including joint laxity, skin hyperextensibility, and poor wound healing and that has material basis in homozygous or compound heterozygous mutation in the B4GALT7 gene on chromosome 5q35.
Identifier: DOID:0080738
Synonyms: B4GALT7-related condition; defective biosynthesis of PDS; defective biosynthesis of proteodermatan sulfate; dermatan sulfate proteoglycan; EDSP1; EDSSLA
Parent terms: is a autosomal recessive disease; is a Ehlers-Danlos syndrome
